# NONHSAG011836

Organism: Homo sapiens
Source: miEAA, NPInter mature

microRNAs (2):
- hsa-miR-144-3p
- hsa-miR-129-5p
